ATP:ADP antiporter activity
Homo sapiens, Gene Ontology annotations

Catalysis of the reaction: ATP(out) + ADP(in) = ATP(in) + ADP(out).

Identifier: GO:0005471
Synonyms: adenine nucleotide translocase; ADP/ATP carrier protein; ADP/ATP translocase; ATP/ADP exchange; ATP/ADP exchanger
Parent terms: is a ATP transmembrane transporter activity; is a ADP transmembrane transporter activity; is a antiporter activity
Aspect: molecular function
Evidence codes: EXP inferred from experiment; IBA biological aspect of ancestor; IDA direct assay; IEA electronic annotation; ISS sequence or structural similarity; NAS non-traceable author statement

Genes annotated directly (6):
- SLC25A31 (solute carrier family 25 member 31): enables, EXP PMID:15670820; IEA; IBA
- SLC25A5 (solute carrier family 25 member 5): enables, IEA; ISS; IBA
- SLC25A6 (solute carrier family 25 member 6): enables, NAS PMID:2541251; IEA; ISS; IBA
- SLC25A4 (solute carrier family 25 member 4): enables, IDA PMID:21586654; EXP PMID:23173940; IDA PMID:37278158; IEA; 1 more
- SLC35B1 (solute carrier family 35 member B1): enables, IDA PMID:30154480; EXP PMID:35041824
- SLC25A42 (solute carrier family 25 member 42): enables, EXP PMID:19429682
